Organism: Mus musculus
Source: Mouse Genome Informatics, Mammalian Phenotype annotations of single-gene genotypes

Genes whose perturbation gives this phenotype (21):
- Nodal (nodal growth differentiation factor): Nodal<TgR(MPSVNeo)413.dRob>/Nodal<TgR(MPSVNeo)413.dRob> PMID:11456449
- Spint1 (serine protease inhibitor, Kunitz type 1): Spint1<tm1Hk>/Spint1<tm1Hk> PMID:15964823; Spint1<tm1Bug>/Spint1<tm1Bug> PMID:16983341; Spint1<tm1Bug>/Spint1<tm1Bug> PMID:22952456
- Esrrb (estrogen related receptor, beta): Esrrb<tm1Vgi>/Esrrb<tm1Vgi> PMID:9285590
- Mapk14 (mitogen-activated protein kinase 14): Mapk14<tm1Mms>/Mapk14<tm1Mms> PMID:10973481
- Zfp568 (zinc finger protein 568): Zfp568<chato>/Zfp568<chato> PMID:21094155
- Zfp36l1 (zinc finger protein 36, C3H type-like 1): Zfp36l1<tm1Seb>/Zfp36l1<tm1Seb> PMID:17013884
- Slc34a2 (solute carrier family 34 (sodium phosphate), member 2): Slc34a2<tm1Khan>/Slc34a2<tm1Khan> PMID:19233126
- Pnpla6 (patatin-like phospholipase domain containing 6): Pnpla6<tm1Mos>/Pnpla6<tm1Mos> PMID:14749382
- Erf (Ets2 repressor factor): Erf<tm1Gmav>/Erf<tm1Gmav> PMID:17502352
- Tfap2c (transcription factor AP-2, gamma): Tfap2c<tm1.1Hsc>/Tfap2c<tm1.1Hsc> PMID:11940672
- Dlx3 (distal-less homeobox 3): Dlx3<tm1Mso>/Dlx3<tm1Mso> PMID:9874789
- Tmed2 (transmembrane p24 trafficking protein 2): Tmed2<99J>/Tmed2<99J> PMID:20178780
- Gcm1 (glial cells missing homolog 1): Gcm1<tm1Jcc>/Gcm1<tm1Jcc> PMID:10888880
- Fgfr2 (fibroblast growth factor receptor 2): Fgfr2<tm1Cxd>/Fgfr2<tm1Cxd> PMID:9435295
- Ncoa6 (nuclear receptor coactivator 6): Ncoa6<tm1Jxu>/Ncoa6<tm1Jxu> PMID:12368298
- Arnt (aryl hydrocarbon receptor nuclear translocator): Arnt<tm1Mcs>/Arnt<tm1Mcs> PMID:11124810
- Slc8a1 (solute carrier family 8 (sodium/calcium exchanger), member 1): Slc8a1<tm1Hssh>/Slc8a1<tm1Hssh> PMID:12754417; Slc8a1<m51207Hubr>/Slc8a1<m51207Hubr> PMID:21302256
- Dnajb6 (DnaJ heat shock protein family (Hsp40) member B6): Dnajb6<Gt(ROSABetageo)6AD1Jcc>/Dnajb6<Gt(ROSABetageo)6AD1Jcc> PMID:10021343
- Xist (inactive X specific transcripts): Xist<tm5.2Nbd>/Xist<+> PMID:21389056
- Chm (CHM Rab escort protein): Chm<tm1Jvdh>/Y PMID:15242790
- Peg10 (paternally expressed 10): Peg10<tm1Fuis>/Peg10<+> PMID:16341224

Phenotype: absent placental labyrinth
absence of the structure where embryonic blood vessels are surrounded by trophoblast cells and maternal blood
Identifier: MP:0003403
Parent terms: is a abnormal placenta labyrinth morphology
